microRNA set: H2o2-induced cardiac cell apoptosis
Species: Rattus norvegicus
Database: miEAA, MNDR precursor

microRNAs (1):
rno-mir-214
